Ovary OVCAR-4 BTO:0002561 P001888
Homo sapiens, Enrichr library ProteomicsDB 2020

Set type: proteins with high abundance in a cell line or tissue by mass spectrometry
Resource: https://www.proteomicsdb.org/

Genes (433):
ALCAM, RPN2, L1CAM, SENP6, ALDH1L2, GCAT, TIMCC, PDIA3, CDKAL1, ISCA1, RARS1, ETHE1, DHCR24, KDM6A, VAPB, ERGIC1, CD9, PLOD1, CUTA, ACSL3, PHF12, THAP2, MYO5B, ISOC2, FAM3A,
P4HB, HM13, ETFB, CANX, TRIM4, ITGAV, LRPPRC, BARD1, ADAT1, PLP2, TMED10, TMED4, GLRX2, GSTK1, CISD2, PGRMC2, CALD1, CLN5, MSH5, REEP5, MXRA7, ALKBH7, LYRM4, CTNNA1, ARHGAP39,
TMEM123, SDC2, LNPEP, PRKCSH, ERP44, BCOR, TAGLN, MPC1, SUPT4H1, AIFM1, TNRC18, NDUFAF4, VAMP7, MPV17L2, KRTCAP2, TIMM23, ALDH18A1, S100A16, LAMA5, MFF, CALR, BET1, TMCO1, ANXA2, ITGB6,
LAMP2, KDELR2, ATP1A1, PVR, HTD2, CNPY2, YEATS2, ACTBL2, TMEM205, TOMM20, CDC42, HKDC1, FKBP9, MMGT1, ISCA2, CCDC102A, RAB7A, USP33, HEATR3, ASPDH, PLXNB2, MBOAT7, TRIM28, MANSC1, CSPP1,
NCSTN, ITGA3, CS, KDELR3, PRDX3, HTRA2, VASN, SPINT2, GSTP1, HSD17B10, REST, NCAM1, PPIC, GLB1, MIMS2, CD320, MSRB2, CYB5B, ESYT1, KRT7, HIGD2A, ACSL4, BCAM, RABAC1, REXO2,
SLC25A29, S100A10, FAM3C, CHCHD7, CPT1A, IDH2, PHLDA3, ZBTB2, SLC27A3, DDOST, FDX1, PRAF2, TFRC, POP5, LGALS1, LAMP1, SIK2, TXNDC12, AGPS, SCP2, MARCHF5, C9orf43, THEM6, VDAC2, S100A14,
ECE1, FYCO1, TMEM214, TUSC2, NUDT8, HSPD1, PROX1, RASAL1, TIMM22, PCBD1, TTC31, TIMM17A, ITGB8, MCAM, INPP5F, ATP5PO, RAB18, CYCS, SLC1A5, RAB3D, COX5A, FBXO11, MMUT, SGPL1, PGRMC1,
DHCR7, GNB2, TOMM70, ZFPL1, CD81, ACADVL, EI24, SLC25A10, NPC2, GANAB, ACAD9, GTPBP8, ACP6, ICAM1, SPRYD7, CCDC134, PPIB, RHOB, MAP3K5, PSPC1, RAB1B, ARL15, RAB13, ENDOG, MGST2,
EIF1B, SYNJ2BP, RAB21, TUFM, LIN7C, BOLA2B, TTC21B, FKBP2, RNASET2, SLIRP, C8orf82, NAT14, MAN2A1, GLRX5, GGCX, SSBP1, POR, JUP, SUMO1, PLD3, SLC25A13, CADM4, KHSRP, OSTC, BTN2A1,
GPI, RHOC, PISD, TXNDC5, TNRC6C, GOLGA7, P4HA2, HSP90B1, SELENOI, CMTM7, LYRM7, LYST, LAMA3, SLC26A2, ARL6IP1, SSR1, ERMP1, ERG28, SSR4, ACOT13, CHPF2, SLC25A6, P4HA1, CRYAB, PALS1,
GLS, COX6C, P3H2, TMEM223, AGTRAP, ZNF292, AP1S1, CDH1, RPP14, AP2S1, PROM1, TIMM9, CLDN1, NUDT21, PDIA6, TXN2, CYP51A1, NDUFA6, TMED9, SCG2, POLI, SLC1A3, RAB5C, CBFA2T2, FIS1,
ATP12A, COX5B, UBE2H, ACTN4, ATP10D, GRPEL2, NSDHL, WLS, POP1, GTF2IRD1, COX20, RAB32, CTNNA2, KIAA0319L, NDEL1, DARS2, NFU1, SUCLA2, LARP6, ACTG1, FCER1G, LMTK2, ACSF2, GLUD1, CPVL,
RDH10, RAB10, FAM162A, HSD17B4, SLC12A9, PAM16, TBX3, RAB6A, MGST1, FAAP100, NRCAM, TMEM14C, CD47, ARPC4, HSPA4, NUDT19, PLXNA2, RABL3, CTNND1, CTNNB1, HSPE1, NUCB1, KTN1, EDEM3, SNX14,
TRERF1, LDLR, EPS8L1, SYPL1, GLA, DSP, CPA4, PTK7, LONP2, CASZ1, MTRF1, UQCRC1, VLDLR, LCP2, RAB5B, SLC44A2, LMAN2, PNPLA8, ECHS1, THNSL1, DAD1, AHDC1, SOD2, PPDPF, GNS,
OPHN1, TBC1D8B, TIMM17B, MMAB, MPC2, SS18L2, RAB39A, EGFR, BPHL, RNF123, XRCC5, EVI5, HSPA9, ACO2, NDUFA5, ERO1A, VAMP3, PDIA4, AK2, OAT, MTHFD1L, HINT2, B4GALT7, CRIP2, PCYOX1,
SLC25A32, PRDX2, HIGD1A, ABHD5, TMEM230, AAAS, NIPSNAP1, DLD, HEXIM1, RDH13, GAA, QSOX1, VMA21, SRPRB, USP40, PHF21A, ITGB1, RNF5, XRCC6, STARD13, RAB2A, AK4, RGL2, UBE2M, LATS1,
ATP5MG, GFM1, EPC1, PXMP4, ABCC1, BCL2L12, RPN1, HIBADH, NR2F6, NDUFB11, HYOU1, PLOD3, GATC, CMC1, RHPN2, RETSAT, ABCD3, SEC22B, SREBF2, LSS, SCRIB, EBP, SCCPDH, COQ6, COL4A2,
EPPK1, S100A13, DYNC2H1, GPT2, MRPL12, SAP30, ESYT2, ACAA1
